Rectosigmoid neoplasm
Homo sapiens, Enrichr library Rare Diseases AutoRIF Gene Lists

Set type: genes associated with a disease
Resource: https://amp.pharm.mssm.edu/geneshot/

Genes (154):
MARCO BSG CA2 HLA-B RAF1 GCNA EML4 IDS MSH6 GFAP GALE ITCH C3 SGSM3 MLN MSH2 CDK4 GGH SELL AMACR DPYD LGALS3 MAK GALT ELL
SRI POLD1 DST IDH1 GAN ARC REN PDZD2 UGT1A1 NRAS DHFR DAO LEPR HEXA BAX FAS RET SMAD4 CRP HCCS BAD CASP8 B2M CLDN1 ACD
SMAD2 CAV1 CD4 ACE MUC2 ESD PTGS2 TG OSCAR TNF AGA INS C5 CCL20 PMS1 CD6 MED1 TNN SATB2 CD34 APC GAL HLA-C FPGS SCT
APP PTS EGFR SP1 SMS HLA-A HPD STAT3 MCC TOP2A MKI67 FOS FAP HP BRCA1 CTNNB1 THBS2 GPBAR1 VEGFA MSN CDX2 C2 FGFR2 MAL PIK3CA
TLE5 C6 KIT ALK S100P COIL PTEN MLH1 CAD MUC5AC GUCA2B HGD BRAF FRY SP3 URAHP CCND1 EPO LBR CASP3 COL1A2 FGFR1 BRCA2 CHIA TYMP
CEACAM5 MGMT ERCC1 FN1 ADM AGER MYC MDM2 NFKB1 LCT IL10 BCR IGF1 POLE PMS2 TP53 NF1 KRAS UCP2 NODAL ERBB2 MARS1 ASL TYMS IL4
HRC SMAD3 TOP1 SAA1
